Organism: Homo sapiens
Source: miEAA, NPInter precursor

microRNAs (2):
hsa-mir-30c-1, hsa-mir-411

microRNA set: RWDD1
